negative regulation of reproductive process
Drosophila melanogaster, Gene Ontology annotations

Any process that stops, prevents, or reduces the frequency, rate or extent of reproductive process.

Identifier: GO:2000242
Parent terms: is a negative regulation of biological process; is a regulation of reproductive process
Regulates: negatively regulates reproductive process
Child terms with annotated genes: negative regulation of nurse cell apoptotic process (2); negative regulation of male pigmentation (1); negative regulation of meiotic cell cycle (7); negative regulation of male mating behavior (1); negative regulation of meiotic chromosome separation (2); negative regulation of male germ cell proliferation (3)
Aspect: biological process
Evidence codes: IMP mutant phenotype

Genes annotated directly (1):
- CG11700 (uncharacterized protein): involved in, IMP PMID:22135190

Further genes annotated to more specific terms (14):
bam Doa Mos slmb pch2 bgcn Obp56h Bruce Mps1 Rca1 Hus1-like bab1 Myt1 Brca2
